DGIdb Drug Targets 2026
Organism: Homo sapiens
Source: Harmonizome
Sets of proteins targeted by drugs by data aggregation

## SELINEXOR
Genes: XPO1, TET2, FLT3, TP53

## PHOSPHORODIAMIDATE MORPHOLINO OLIGOMER AVI-4126
Genes: MYC

## PRIDINOL METHANESULFONATE
Genes: CYP2D6

## ONO-8711
Genes: PTGER1, TBXA2R

## [11C]GSK215083
Genes: HTR6, HTR2A

## COMPOUND 4 [PMID: 12408711]
Genes: CASP2, CASP8, CASP7, CASP3

## ELAFIN
Genes: CELA2A, PRTN3, ELANE

## PEGAPTANIB
Genes: NRP1, VEGFA

## VENLAFAXINE HYDROCHLORIDE
Genes: SLC6A4, SLC6A2

## ONO-AE3-237
Genes: PTGDR

## BMS-741672
Genes: CCR2, CCR5

## ARBACLOFEN PLACARBIL
Genes: GABBR2, GABBR1, GABRG3

## [125I]NPFF
Genes: NPFFR2, NPFFR1

## [ILE5,TRP23]PTHRP-(5-36) (HUMAN)
Genes: PTH2R

## ETOPOSIDE TONIRIBATE
Genes: TOP2A

## DIPHENYLENEIODONIUM CHLORIDE
Genes: GPR3

## INSL5-A13NRBW
Genes: RXFP4

## GNE-049
Genes: CREBBP

## NEUROKININ A
A polypeptide that has formula C50H80N14O14S. (Chemical Entities of Biological Interest Ontology, CHEBI_80311)
Genes: TACR2, TACR3, TACR1

## ASP5878
Genes: FGFR3

## METHAPYRILENE FUMARATE
Genes: HRH1

## TEGLARINAD CHLORIDE
Genes: NAMPT

## SU-11652
Genes: PDGFRB, KIT, FGFR1, KDR

## S-TRITYL-L-CYSTEINE
Genes: KIF11

## COMPOUND 14 [PMID: 19191557]
Genes: FDFT1

## GAL-B5
Genes: GALR1, GALR2

## APTO-253
Genes: MTF1, KLF4

## RMC-5552
Genes: PTEN

## TOBRAMYCIN
A amino cyclitol glycoside that is kanamycin B lacking the 3-hydroxy substituent from the 2,6-diaminoglucose ring. (Chemical Entities of Biological Interest Ontology, CHEBI_28864)
Genes: TAS2R20, MRPL36, RPSA

## COMPOUND 4B [PMID: 19683441]
Genes: MCHR1

